Organism: Sus scrofa
Source: Gene Ontology annotations
Aspect: molecular function
Evidence codes: IBA biological aspect of ancestor; IEA electronic annotation

Genes annotated directly (2):
- NTSR1: enables, IEA; IBA
- NTSR2: enables, IEA; IBA

GO term: G protein-coupled neurotensin receptor activity
Combining with the tridecapeptide neurotensin to initiate a G-protein mediated change in cell activity. A G-protein is a signal transduction molecule that alternates between an inactive GDP-bound and an active GTP-bound state.
Identifier: GO:0016492
Synonyms: G protein coupled neurotensin receptor activity; G-protein coupled neurotensin receptor activity; neurotensin receptor activity, G protein coupled; neurotensin receptor activity, G-protein coupled
Parent terms: is a neuropeptide receptor activity
